Organism: Homo sapiens
Source: LncTarD

Positively regulated targets (8):
- MMP®\3: Intervertebral disc degeneration, cell proliferation(+); PMID 31102263
- HES1 (hes family bHLH transcription factor 1): Intervertebral disc degeneration, cell proliferation(+); PMID 31102263
- MTDH (metadherin): Triple-negative breast cancer, ceRNA(miR-136-5p), cancer progression(+);cell proliferation(+);cell migration(+);cell invasion(+); PMID 32074085
- CCDC88A (coiled-coil and HOOK domain protein 88A): Oesophageal squamous cell carcinoma, ceRNA(miR-10a-5p), cell proliferation(+);cell migration(+);cell invasion(+); PMID 32583631
- NOTCH1 (notch receptor 1): Intervertebral disc degeneration, cell proliferation(+); PMID 31102263
- WNT3A (Wnt family member 3A): Osteomyelitis, ceRNA(miR-541-3p), cancer progression(-); PMID 31871129
- ELAVL1 (ELAV like RNA binding protein 1): Ovarian cancer, interact with protein, cell migration(+);cell invasion(+);epithelial to mesenchymal transition(+);radiosensitivity(-); PMID 30831080
- MEF2D (myocyte enhancer factor 2D): Hepatocellular carcinoma, ceRNA(miR-485-5p), cell proliferation(+);cell migration(+);cell invasion(+);apoptosis process(-); PMID 34876040

Negatively regulated targets (1):
- Col II: Intervertebral disc degeneration, cell proliferation(+); PMID 31102263

Regulator (lncRNA or gene): IQANK1 (IQ motif and ankyrin repeat containing 1)
